Organism: Homo sapiens
Source: Harmonizome dataset Pathway Commons Protein-Protein Interactions
Set type: interacting protein
Association: protein-protein associations from low-throughput or high-throughput protein-protein interaction data
Measurement: association by data aggregation

Genes (5):
LYN SELP MAPK3 FGR MAPK1

Gene set: CD24
CD24 molecule. This gene encodes a sialoglycoprotein that is expressed on mature granulocytes and B cells and modulates growth and differentiation signals to these cells. The precursor protein is cleaved to a short 32 amino acid mature peptide which is anchored via a glycosyl phosphatidylinositol (GPI) link to the cell surface. This gene was missing from previous genome assemblies, but is properly located on chromosome 6. Non-transcribed pseudogenes have been designated on chromosomes 1, 15, 20, and Y. Alternative splicing results in multiple transcript variants. [provided by RefSeq, Apr 2014] (NCBI Entrez Gene Database, 100133941)
Link: http://www.ncbi.nlm.nih.gov/gene/100133941
